GO term: myoblast proliferation
Species: Canis lupus familiaris
Database: Gene Ontology annotations
Description: The multiplication or reproduction of myoblasts, resulting in the expansion of a myoblast cell population. A myoblast is a mononucleate cell type that, by fusion with other myoblasts, gives rise to the myotubes that eventually develop into skeletal muscle fibers.
Identifier: GO:0051450
Parent terms: is a cell population proliferation
Aspect: biological process
Evidence codes: IEA electronic annotation

Genes annotated directly (1):
- ATOH8 (atonal bHLH transcription factor 8): involved in, IEA
